Therapeutic Target Database, clinical trial target

Drugs by highest clinical status
Phase 1: PENNVAX-6 (modulator); Ad5-ENVA-48; TBC-M4; MGD014; Ad35-GRIN/ENV
Discontinued in Phase 1/2: GPG (inhibitor)

Function: Envelope glycoprotein gp160: Oligomerizes in the host endoplasmic reticulum into predominantly trimers. In a second time, gp160 transits in the host Golgi, where glycosylation is completed. The precursor is then proteolytically cleaved in the trans-Golgi and thereby activated by cellular furin or furin-like proteases to produce gp120 and gp41.
Synonyms: Envelope glycoprotein gp160; Env polyprotein
Gene: HIV env
Target: Human immunodeficiency virus Envelope glycoprotein gp160 (HIV env)
